Disease: congenital myopathy 18
Species: Mus musculus
Database: Alliance of Genome Resources disease annotations
Description: A congenital myopathy that is characterized by the onset of symptoms of muscle weakness in early childhood, including in utero and infancy and that has material basis in compound heterozygous or heterozygous mutation in the CACNA1S gene on chromosome 1q32.
Identifier: DOID:0081350
Synonyms: CMYO18; CMYP18; congenital myopathy 18 due to dihydropyridine receptor defect; congenital myopathy due to dihydropyridine receptor defect; DHPR CONGENITAL MYOPATHY; DHPRM
Parent terms: is a autosomal dominant disease; is a autosomal recessive disease; is a congenital myopathy
Evidence codes: IEA electronic annotation

Associated genes (1):
- Cacna1s (calcium channel, voltage-dependent, L type, alpha 1S subunit): implicated via orthology, IEA based on CACNA1S (Hsa)
